# Gastric Mucosa

Organism: Homo sapiens
Source: miEAA, miRWalk Organs mature

microRNAs (7):
- hsa-miR-155-5p
- hsa-miR-222-3p
- hsa-miR-146a-5p
- hsa-miR-218-5p
- hsa-miR-223-3p
- hsa-miR-34b-3p
- hsa-miR-34c-5p
